# cellular response to tumor necrosis factor

Organism: Mus musculus
Source: Gene Ontology annotations
Aspect: biological process
Evidence codes: IDA direct assay; IEA electronic annotation; IEP expression pattern; IGI genetic interaction; IMP mutant phenotype; ISO sequence orthology; ISS sequence or structural similarity

Any process that results in a change in state or activity of a cell (in terms of movement, secretion, enzyme production, gene expression, etc.) as a result of a tumor necrosis factor stimulus.

Genes annotated directly (50):
- Mir690 (microRNA 690): acts upstream of or within, IEP PMID:24349514
- Akt1 (Akt serine/threonine kinase 1): acts upstream of or within, IDA PMID:24349514
- Mir494 (microRNA 494): acts upstream of or within, IEP PMID:24349514
- Pid1 (phosphotyrosine interaction domain containing 1): involved in, IDA PMID:19894142
- Fabp4 (fatty acid binding protein 4, adipocyte): acts upstream of or within, IDA PMID:1618860
- Mir101b (microRNA 101b): acts upstream of or within, IEP PMID:24349514
- Rela (Rela proto-oncogene, NFKB subunit): involved in, ISS; ISO; IEA
- Myog (myogenin): acts upstream of or within, IDA PMID:24349514
- Mir221 (microRNA 221): acts upstream of or within, IDA PMID:19188425
- Nfkbia (nuclear factor of kappa light polypeptide gene enhancer in B cells inhibitor, alpha): acts upstream of or within, IDA PMID:24349514
- Mir125b-2 (microRNA 125b-2): acts upstream of or within, IDA PMID:19188425
- Asah1 (N-acylsphingosine amidohydrolase 1): involved in, IDA PMID:10974027
- Mir103-2 (microRNA 103-2): acts upstream of or within, IDA PMID:19188425
- Mir143 (microRNA 143): acts upstream of or within, IDA PMID:19188425
- Mir103-1 (microRNA 103-1): acts upstream of or within, IDA PMID:19188425
- Smpd3 (sphingomyelin phosphodiesterase 3, neutral): acts upstream of or within, IMP PMID:16025116; IMP PMID:20352118
- Mapk3 (mitogen-activated protein kinase 3): acts upstream of or within, IGI with Mapk1 PMID:24349514 | involved in, IEA
- Mir467f (microRNA 467f): acts upstream of or within, IEP PMID:24349514
- Nr1d1 (nuclear receptor subfamily 1, group D, member 1): involved in, IDA PMID:29533925
- Mir695 (microRNA 695): acts upstream of or within, IEP PMID:24349514
- Dab2ip (disabled 2 interacting protein): involved in, IMP PMID:18281285; IMP PMID:19903888; IEA; ISO
- Mir1195 (microRNA 1195): acts upstream of or within, IEP PMID:24349514
- Chi3l1 (chitinase 3 like 1): involved in, ISS
- Acod1 (aconitate decarboxylase 1): involved in, IDA PMID:19014335
- Myod1 (myogenic differentiation 1): acts upstream of or within, IDA PMID:24349514
- Mapk14 (mitogen-activated protein kinase 14): acts upstream of or within, IDA PMID:24349514
- Mir148a (microRNA 148a): acts upstream of or within, IDA PMID:19188425
- Dcstamp (dendrocyte expressed seven transmembrane protein): involved in, IDA PMID:16061724
- Gbp3 (guanylate binding protein 3): involved in, IDA PMID:18025219
- Npnt (nephronectin): involved in, IDA PMID:21689636
- Slc2a4 (solute carrier family 2 (facilitated glucose transporter), member 4): acts upstream of or within, IDA PMID:1618860
- Mir222 (microRNA 222): acts upstream of or within, IDA PMID:19188425
- Cebpa (CCAAT/enhancer binding protein alpha): acts upstream of or within, IDA PMID:1618860
- Rora (RAR-related orphan receptor alpha): acts upstream of or within, IDA PMID:19955433
- Mir378a (microRNA 378a): acts upstream of or within, IDA PMID:19188425
- Smpd4 (sphingomyelin phosphodiesterase 4): involved in, IDA PMID:25180167; ISO
- Birc3 (baculoviral IAP repeat-containing 3): acts upstream of or within, IGI with Birc2 PMID:18621737 | involved in, IEA
- Il6 (interleukin 6): acts upstream of or within, IDA PMID:19955433 | involved in, IEA
- Birc2 (baculoviral IAP repeat-containing 2): acts upstream of or within, IGI with Birc3 PMID:18621737
- Ccl2 (C-C motif chemokine ligand 2): involved in, IDA PMID:14662900; IEA
- Mir1934 (microRNA 1934): involved in, IDA PMID:27013351
- Mir331 (microRNA 331): acts upstream of or within, IEP PMID:24349514
- Ocstamp (osteoclast stimulatory transmembrane protein): involved in, IDA PMID:18064667; IDA PMID:20882308
- Gpd1 (glycerol-3-phosphate dehydrogenase 1 (soluble)): acts upstream of or within, IDA PMID:3027100
- Nfkb1 (nuclear factor of kappa light polypeptide gene enhancer in B cells 1, p105): acts upstream of or within, IDA PMID:24349514 | involved in, ISO; IEA
- Zfp36 (zinc finger protein 36): involved in, IDA PMID:9703499; ISS; IEA; ISO
- Mir125b-1 (microRNA 125b-1): acts upstream of or within, IDA PMID:19188425
- Mir146b (microRNA 146b): acts upstream of or within, IDA PMID:19188425
- Mir467b (microRNA 467b): acts upstream of or within, IEP PMID:24349514
- Mapk1 (mitogen-activated protein kinase 1): acts upstream of or within, IGI with Mapk3 PMID:24349514 | involved in, IEA

Genes annotated directly: involved in, ISO; IEA (4):
- Prpf8 (pre-mRNA processing factor 8)
- Cfl1 (cofilin 1, non-muscle)
- Actr3 (ARP3 actin-related protein 3)
- Map3k7 (mitogen-activated protein kinase kinase kinase 7)

Genes annotated directly: involved in, IEA; ISO (12):
Adamts7, Gba1, Brca1, Sfrp1, Ybx3, Tnfrsf21, Pycard, Tradd, Adamts12, Nfe2l2, Ankrd1, Bag4

Genes annotated directly: involved in, IEA (26):
- Ccl5 (C-C motif chemokine ligand 5)
- Hyal2 (hyaluronoglucosaminidase 2)
- Ccr1 (C-C motif chemokine receptor 1)
- Has2 (hyaluronan synthase 2)
- Adamts13 (ADAM metallopeptidase with thrombospondin type 1 motif 13)
- Gata3 (GATA binding protein 3)
- Nkx3-1 (NK3 homeobox 1)
- Hyal3 (hyaluronoglucosaminidase 3)
- Pck1 (phosphoenolpyruvate carboxykinase 1, cytosolic)
- Col1a1 (collagen, type I, alpha 1)
- Sgms1 (sphingomyelin synthase 1)
- Hes1 (hes family bHLH transcription factor 1)
- Edn1 (endothelin 1)
- Ass1 (argininosuccinate synthetase 1)
- Pck2 (phosphoenolpyruvate carboxykinase 2 (mitochondrial))
- Fos (Fos proto-oncogene, AP-1 transcription factor subunit)
- Cldn1 (claudin 1)
- Lcn2 (lipocalin 2)
- Hdac1 (histone deacetylase 1)
- Camp (cathelicidin antimicrobial peptide)
- Snrnp70 (small nuclear ribonucleoprotein 70 (U1))
- Hyal1 (hyaluronoglucosaminidase 1)
- Klf2 (Kruppel-like transcription factor 2 (lung))
- Postn (periostin, osteoblast specific factor)
- Cyba (cytochrome b-245, alpha polypeptide)
- Kcnj11 (potassium inwardly rectifying channel, subfamily J, member 11)

Genes annotated directly: involved in, ISS; ISO (4):
Tank Cib1 Chuk Ikbkb

Genes annotated directly: involved in, ISS; IEA; ISO (11):
Ripk1 Sirt1 Crhbp Gper1 Cactin Zc3h12a Zfp36l2 Zfand6 Zfp36l1 Inpp5k Gsdme

Genes annotated directly: involved in, ISO (7):
Cx3cl1, Erbin, Wdr35, Irf1, Dbn1, Cx3cr1, Rps3

Further genes annotated to more specific terms (51):
Actn4, Aim2, Card14, Cd70, Cdip1, Commd7, Eda2r, Eed, Fas, Foxo3, Gusb, Ikbkg, Ilk, Jak2, Krt18, Krt8, Lims1, Nr2c2, Nsmaf, Plvap, Ptk2b, Rack1, Rbck1, Rnf31, Rraga,
Sharpin, St18, Stat1, Tifa, Tmc8, Tmsb4x, Tnf, Tnfrsf11a, Tnfrsf13c, Tnfrsf17, Tnfrsf18, Tnfrsf1a, Tnfrsf1b, Tnfrsf4, Tnfsf11, Tnfsf13b, Tnfsf18, Traf1, Traf2, Traf3, Traf3ip2, Traf5, Traf6, Trp53, Txndc17,
Umod

Identifier: GO:0071356
Synonyms: cellular response to TNF
Parent terms: is a response to tumor necrosis factor; is a cellular response to cytokine stimulus
Child terms with annotated genes: tumor necrosis factor-mediated signaling pathway (62)
